Organism: Rattus norvegicus
Source: Gene Ontology annotations
Aspect: molecular function
Evidence codes: IBA biological aspect of ancestor; IMP mutant phenotype

Genes annotated directly (1):
- Prlh (prolactin releasing hormone): enables, IMP PMID:15854142; IBA

GO term: prolactin-releasing peptide receptor binding
Binding to a prolactin-releasing peptide receptor.
Identifier: GO:0031861
Parent terms: is a neuropeptide receptor binding
